establishment of nucleus localization
Homo sapiens, Harmonizome dataset GO Biological Process Annotations

The directed movement of the nucleus to a specific location within a cell. (Gene Ontology, GO_0040023)

Link: http://amigo.geneontology.org/amigo/term/GO:0040023
Set type: biological process
Association: gene-biological process associations from curated gene annotations
Measurement: association by literature curation

Genes (12):
- NTN1 (netrin 1)
- PAFAH1B1 (platelet activating factor acetylhydrolase 1b regulatory subunit 1)
- SUN2 (Sad1 and UNC84 domain containing 2)
- SLIT1 (slit guidance ligand 1)
- MYH10 (myosin heavy chain 10)
- CDC42 (cell division cycle 42)
- DCTN4 (dynactin subunit 4)
- SYNE2 (spectrin repeat containing nuclear envelope protein 2)
- PTK2 (protein tyrosine kinase 2)
- TMEM201 (transmembrane protein 201)
- CDC42BPA (CDC42 binding protein kinase alpha)
- SYNE1 (spectrin repeat containing nuclear envelope protein 1)
